Organism: Mus musculus
Source: miEAA, miRWalk Pathways mature

microRNAs (55):
mmu-miR-223-3p mmu-miR-297a-5p mmu-miR-181a-1-3p mmu-miR-155-5p mmu-miR-103-3p mmu-miR-30e-5p mmu-miR-195a-5p mmu-miR-362-5p mmu-miR-181b-5p mmu-miR-451a mmu-miR-23a-3p mmu-miR-134-5p mmu-let-7b-5p mmu-miR-125b-5p mmu-miR-136-5p mmu-miR-466h-5p mmu-miR-221-3p mmu-mir-483 mmu-miR-15a-5p mmu-miR-133a-3p mmu-miR-149-5p mmu-miR-145a-5p mmu-miR-709 mmu-miR-21a-5p mmu-miR-124-3p
mmu-miR-298-5p mmu-miR-7b-5p mmu-miR-449a-5p mmu-miR-24-3p mmu-miR-26a-5p mmu-miR-210-3p mmu-miR-503-5p mmu-miR-497a-5p mmu-miR-34a-5p mmu-miR-324-3p mmu-miR-181a-5p mmu-miR-425-5p mmu-miR-101a-3p mmu-miR-301b-3p mmu-miR-19b-3p mmu-miR-541-5p mmu-miR-10a-5p mmu-miR-143-3p mmu-miR-351-5p mmu-miR-17-5p mmu-miR-9-5p mmu-miR-146a-5p mmu-miR-34c-5p mmu-miR-758-3p mmu-miR-340-5p
mmu-miR-106b-5p mmu-miR-16-5p mmu-miR-29b-3p mmu-miR-122-5p mmu-miR-1a-3p

microRNA set: P00006 Apoptosis signaling pathway
